GATAD2A (GATA zinc finger domain containing 2A)
Homo sapiens, ChEA3 tissue library, all tissues

Content: genes co-expressed with the factor in samples of this tissue

Co-expressed genes (300):
NACC1, KHSRP, PTBP1, U2AF2, UPF1, TRIM28, LMNB2, HNRNPUL1, PRRC2A, HNRNPL, CARM1, DCAF15, EIF4G1, EIF3B, HCFC1, DHX37, PPP6R1, INCENP, RAVER1, ILF3, RCC2, UBTF, REXO1, STRN4, SEPTIN9,
EEF2, BAG6, ATXN2L, ERF, FBXL19, PHRF1, KLF16, TCF3, CHERP, RAB35, PES1, GCN1, SCAF1, HDGF, INTS1, VARS1, SZRD1, PRPF19, MYBBP1A, YBX1, DAZAP1, LMNB1, KDM5C, HIRA, POM121,
CCAR2, DNM2, PBX2, PRR12, CAD, SF1, SART1, CLUH, CSNK1G2, CNOT3, ATAD3A, PRKCSH, SPINDOC, AP3D1, SUPT6H, GANAB, SRRT, NELFB, TKT, ATXN7L3, ZNF598, NOP9, LONP1, LRRC59, SENP3,
SSRP1, PRPF8, SF3A2, SMG5, DDX54, KIFC1, MAZ, TRAF7, POLR2A, ZDHHC5, ACIN1, SMARCD1, PKN1, LARP1, AKT1, TAOK2, ANKRD52, MTA2, GNB2, SCRIB, CPSF7, SMPD4, IRAK1, SETD1A, RANGAP1,
CENPB, XAB2, SF3A1, WDR1, SBF1, ZNF777, MOGS, HNRNPAB, SLC4A2, ALYREF, PIEZO1, FBRS, ANAPC2, MYH9, SRCAP, WDR5, BCL9L, NDOR1, CAPN15, APH1A, PCNX3, KPNB1, POLD1, SYMPK, ZNF865,
CHD4, TAF15, GTF3C1, TRRAP, MTA1, FLII, NCLN, NOP14, CIC, NCOR2, PSMD3, DIAPH1, TRAPPC10, BLTP2, PPP1R14B, CIZ1, HNRNPM, ACTN4, ZNF787, MYBL2, PLCB3, PABPC4, AXIN1, ZC3H7B, INPPL1,
EIF4H, SMARCD2, SEC61A1, ABL1, KMT2B, FLNA, ISY1-RAB43, BAX, H2AX, LASP1, CALR, POLRMT, TATDN2, NUP210, RPL28, FUS, PTPN23, RNF40, MYO9B, E2F1, TMEM259, HUWE1, SLC7A1, SH3BP5L, SRRM2,
GRK6, TGFB1, SEC16A, SNRNP200, TTLL12, CSK, RAD23B, NOC2L, SRF, PABPC1, CCDC71, PNPLA6, SKI, AKT1S1, POM121C, SLC1A5, CPSF1, RBM15B, TACC3, HDAC7, RPS6KA4, UBE2S, PTPA, MAML1, DHX38,
HYOU1, TLN1, HMGA1, EIF5A, SDF4, MLLT1, TCF20, GLYR1, PXN, UBA1, MAPKAPK2, IPO4, CDC37, TFE3, NUP153, SND1, PPM1G, CNOT1, USP19, GNB1, YKT6, GNAI2, EIF3C, RPTOR, GSK3A,
LDB1, DOT1L, ZNF768, SERBP1, FBRSL1, DHX34, VASP, GAK, MAP2K2, SREBF2, SBNO2, MCM2, HTT, SUPT5H, PKM, FOXM1, ETF1, MLEC, WIZ, FSCN1, ARHGEF18, TOMM40, ATP13A1, CHPF2, HNRNPUL2,
USP5, WDR81, NUP188, TMEM250, ZBTB12, EPHB4, ZNF592, BSG, SMARCA4, REPIN1, MEPCE, NUP205, NCAPD2, OGFR, ARHGEF2, RRS1, SNRNP70, MCM5, CTB-50L17.10, RAPGEF1, SLC39A7, RPL8, TFDP1, ELF4, ZNF316,
ABCC1, PLCG1, HNRNPUL2-BSCL2, RAB1B, CLASRP, NOL6, PGAP6, NEURL4, UBE2M, NPLOC4, SLC27A4, CAPNS1, DLST, RNF44, MBD3, PCBP1, CMTR1, DDB1, PFAS, KDM2A, HNRNPA3, MAPKAP1, MAFG, PDAP1, SELENON
